Transcription factor: DDX6 (DEAD-box helicase 6)
Species: Homo sapiens
Database: TransmiR v3, literature

Repressed microRNAs (2):
- hsa-mir-143: feedback loop; PMID 23932921
- hsa-mir-145: feedback loop; PMID 23932921
